Organism: Homo sapiens
Source: Harmonizome dataset HMDB Metabolites of Enzymes
Set type: metabolite
Association: protein-metabolite associations by manual literature curation
Measurement: association by literature curation

Genes (120):
AGK AKAP13 ARAF ARHGAP29 ARHGAP45 ARHGEF2 ARHGEF28 AWAT1 AWAT2 BRAF CDC42BPA CDC42BPB CDC42BPG CDIPT CDS1 CDS2 CEL CHN1 CHN2 CHPT1 CIT DAGLA DAGLB DEF8 DGAT1
DGAT2 DGAT2L6 DGKA DGKB DGKD DGKE DGKG DGKH DGKI DGKK DGKQ DGKZ GAL3ST1 GMIP KSR1 KSR2 LIPC LIPE LIPF LIPG LPL MOGAT1 MOGAT2 MOGAT3 MYO9A
MYO9B PCYT1A PDZD8 PGS1 PITPNM1 PLCB1 PLCB2 PLCB3 PLCB4 PLCD1 PLCD3 PLCD4 PLCE1 PLCG1 PLCG2 PLCH1 PLCH2 PLCZ1 PLEKHM1 PLEKHM1P1 PLEKHM3 PLPP1 PLPP2 PLPP3 PNLIP
PNLIPRP1 PNLIPRP2 PNLIPRP3 PNPLA2 PNPLA3 PNPLA4 PRKCA PRKCB PRKCD PRKCE PRKCG PRKCH PRKCI PRKCQ PRKCZ PRKD1 PRKD2 PRKD3 RACGAP1 RAF1 RAPGEF2 RASGRP1 RASGRP2 RASGRP3 RASGRP4
RASSF1 RASSF5 ROCK1 ROCK2 SGMS1 SGMS2 SNTG1 STAC STAC2 STAC3 TNS2 TRPC3 TRPC6 TRPC7 UNC13A UNC13B UNC13C VAV1 VAV2 VAV3

Set: DG(22:5(7Z,10Z,13Z,16Z,19Z)/22:5(7Z,10Z,13Z,16Z,19Z)/0:0)
Link: http://www.hmdb.ca/metabolites/HMDB07758
